Organism: Homo sapiens
Source: Rat Genome Database disease ontology annotations
Evidence codes: EXP inferred from experiment; IAGP association of genotype and phenotype; ISS sequence or structural similarity

Genes annotated directly (2):
- SUMF1 (sulfatase modifying factor 1): EXP from CTD PMID:17657823; IAGP from ClinVar; IAGP from OMIM; 18 more
- SUMF2 (sulfatase modifying factor 2): IAGP from ClinVar

Disease: mucosulfatidosis
A sphingolipidosis that is characterized by leukodystrophy, ichthyosis, skeletal abnormalities and shortened life expectancy and has material basis in mutation in the SUMF1 gene that results in deficiency in multiple sulfatase enzymes.
Identifier: DOID:0050441
Synonyms: juvenile sulfatidoses; juvenile sulfatidosis; MSD; multiple sulfatase deficiencies; multiple sulfatase deficiency; multiple sulfatase deficiency disease
Parent terms: is a autosomal recessive disease; is a sphingolipidosis; is a Sulfatidosis
